Organism: Homo sapiens
Source: miEAA, miRPathDB GO Biological process mature

microRNAs (2):
hsa-miR-196a-5p hsa-miR-490-5p

microRNA set: neuron remodeling
